Human adenovirus 41 E3 31.6K
Homo sapiens, Enrichr library Virus-Host PPI P-HIPSTer 2020

Set type: human proteins that interact, or are predicted to interact, with a virus or viral protein
Resource: http://phipster.org/

Genes (471):
KIR2DL1, VIT, HMCN1, MYBPC2, VSIG1, RAP2A, PGF, ISG15, F11R, F3, LYZL1, STX12, LILRA1, PCSK9, ICAM1, PCLO, MUSK, YWHAQ, IGSF1, SUMO2, SIGLEC9, VSIG2, CCL24, RAB18, PDGFRL,
ERAS, SCN4B, VSTM5, BTN2A1, CD40LG, NAF1, CEACAM21, TNF, RAB1A, IL1RAPL1, PTPRQ, NEO1, KALRN, CRLF2, MYLK, PTPRB, IGFBP7, VTCN1, KIR3DL3, VARS1, IFNGR1, CD300C, ADGRA2, TREML4, KCNJ16,
A1BG, MOG, Q6P2N6, PTPRT, MRAS, PSG5, KIR2DL3, ANTXRL, CLCN4, TRGV3, CLMP, DCC, KIR3DX1, IL18RAP, SQSTM1, ERBB2, TRDC, CCL4L1, ADRB2, SIGLEC16, IGDCC4, NRG2, MGMT, SFN, NECTIN2,
KIR2DS5, NCR2, LYZ, PLEC, NRAS, AMY2B, AMY1A, CLCA4, COL21A1, VEGFB, IGF1R, RAP2B, HYAL3, ROS1, HYAL2, VPREB3, RAB34, MATN3, UBC, RAB7A, IGSF5, ITGA4, NFAM1, SIGLEC8, UNC5C,
ELAVL1, TRA, RHOH, UBD, KRAS, RASEF, EP300, REM1, IL1R2, SLAMF9, TNFRSF10B, CD200R1, UBTD2, NEDD8, CD3D, CD300E, LILRA5, HAVCR1, NEGR1, CTLA4, KIR2DS2, ROBO1, AEBP1, COL6A3, BTN1A1,
MILR1, ITGA11, IGSF6, VCPIP1, LIFR, RAB6C, RAP1A, EVL, HLA-A, MSN, FCRLA, HHLA2, CEACAM8, IL20RA, ICOSLG, APP, UBB, A8MT79, VSTM2B, RAB37, VSTM2L, ALPK3, SLAMF8, ILDR1, CD8A,
TP53, KIR2DS3, LRIG1, KAZALD1, LYZL2, PAPLN, VWF, SIGLEC6, PALLD, VCAM1, BSG, STX7, TRIB3, BTNL9, CDK2, RAP1B, HYAL4, ITGA2, UBQLN3, TRIM28, VSTM1, CEACAM1, IGSF11, DNAJC27, ALPK2,
RRAS2, RAB24, LRRN1, IL34, ROR2, IL40, CD8B, CD300LD, SIGLEC11, MT-CO2, CADM4, LSAMP, ESAM, CD226, RALA, LILRB4, CTNNB1, TNXA, MPZL2, CXCL5, FCMR, R3HDM1, CD200R1L, AMY2A, INTS6L,
CLCN5, SLAMF7, BRCA1, PTPRU, FGFRL1, INSR, EPHA7, DCBLD2, MAG, TIMD4, PIK3R1, RAP2C, RASL12, TMIGD2, VWA2, LAIR2, COL22A1, VCP, LY9, CD4, CCL3, PXDN, HAPLN2, CEACAM18, NPNT,
FN1, CLCN3, ERBB4, NPTN, NECTIN4, CCL3L1, HEPACAM, COL6A5, KIR3DL2, SRC, KIR3DS1, CSNK2A1, TRB, AXL, SCN3B, LY6G6F, HAPLN1, LYZL4, RAD23B, BTNL10P, MPZL3, NRG1, SRPK2, SIGLEC1, FNDC7,
SMAD3, CALR, CD7, RAB9B, PTPRC, HLA-B, FLNA, FLT1, PLAUR, GRB2, CLCN6, HSPA4, NRP1, CLCN1, GPA33, COL6A1, PIPSL, MPZ, TIGIT, VSTM4, PLS3, LILRB2, SPTAN1, CDC42, UQCRFS1P1,
TNNI1, FCAMR, SIRPB2, NCAN, PSG7, MATN4, LILRB5, COCH, CD96, NRP2, MFGE8, SUMO1, YWHAZ, TTN, CD79A, MPZL1, ITIH2, ILF3, EDIL3, VSIG10, YWHAG, ITGB4, VSIG8, FCGR1BP, HLA-DRB3,
BTN2A2, SCN1B, B2M, SIRPD, STAT1, FMNL1, IZUMO1, TRGC2, PDCD1, CD200, RRAD, CD244, ICOS, CCL14, SPAM1, EIF2AK2, MFAP3L, IQUB, RABL2B, TRIM66, JAM3, MEX3C, PSMD1, PSG3, CACNA2D4,
COL12A1, NCR1, IGSF9, RAB5C, VEGFA, FLT4, CEACAM16, CLCN7, CD3E, KIR2DL2, PTGFRN, MXRA8, TREML2, RERG, TREM2, HLA-F, SLAMF6, BTN3A1, UNC5A, VSIG4, KIR2DS1, CD79B, NEXN, INSRR, KIR3DL1,
SIRPA, SIGLEC15, RAB1B, REM2, ITIH5, THY1, RRAGD, NECTIN3, PRNP, DAAM2, ARRB2, PSG11, ITGA10, PSME3, SPTBN2, MYBPHL, LALBA, PILRB, CD83, JAM2, KIR3DP1, KCNS3, ATP1B1, CCL8, YWHAE,
TARS1, CEACAM19, PFDN4, THPO, CCL4, LRRC24, TRGC1, CADM2, HLA-H, YWHAB, TMIGD1, RAB44, CNTN6, PLCG1, KIR2DL5B, TARM1, IGSF8, CRTAM, CD300LG, CNTN5, CEACAM6, MYBPC3, BTN3A2, IGSF22, TNFRSF1A,
CADM3, ESR1, VWA3A, PSG8, IGSF9B, HLA-DMA, SIRPB1, PILRA, PRTG, LYZL6, DIAPH1, HLA-DQB2, CD274, F5, PTPRD, CD80, SCN2B, TAPBPL, LILRB1, ITIH3, CD300A, DST, CCL11, ITGAD, CEACAM4,
TRBC2, HAPLN4, BAG3, TRBV12-3, STAT3, ITGA1, HMCN2, RS1, ARF6, COL28A1, PFAS, KCNQ2, RAB29, TIE1, CLCN2, COL6A6, DIRAS3, ROBO2, BCAM, INTS6, EZR, HLA-C, MATN1, YWHAH, CD101,
ITGB1, SPACA5, ESPN, SPACA3, IGSF3, CADM1, VWA1, HRAS, RAB5A, RAB1C, PSMD4, STMN4, FASLG, RAB6B, IGDCC3, DSCAML1, EGFR, PSG1, DSCAM, UQCRFS1, PSG2
